autosomal recessive cutis laxa type IIA
Homo sapiens, Rat Genome Database disease ontology annotations

An autosomal recessive cutis laxa type II classic type that has material basis in homozygous or compound heterozygous mutations in the ATP6V0A2 gene on chromosome 12q24.

Identifier: DOID:0070134
Synonyms: ARCL2; ARCL2A; cutis laxa, Debre type; Cutis Laxa With Bone Dystrophy; CUTIS LAXA WITH CONGENITAL DISORDER OF GLYCOSYLATION; Cutis Laxa With Growth And Developmental Delay
Parent terms: is a autosomal recessive cutis laxa type II classic type
Evidence codes: EXP inferred from experiment; IAGP association of genotype and phenotype

Genes annotated directly (1):
- ATP6V0A2 (ATPase H+ transporting V0 subunit a2): EXP from CTD; IAGP from ClinVar; IAGP from OMIM; 8 more
